Organism: Homo sapiens
Source: GTRD 20.06
Method: at least one ChIP-seq meta-cluster of the factor in the promoter, -1000 to +100 bp from the transcription start site

Bound genes (623):
TTC4, MIR3678, MT-RNR1, SSBP1, ENSG00000270136, PPP2R1A, DBNL, ZNF133, TEDC1, CFAP298, PRDX1, UBOX5, ZMPSTE24, RNF139, ERCC1, SNORA13, METTL2B, S100A14, KCTD10, INO80, FANCG, ENSG00000237530, RPS27L, DRC10, CSTPP1,
MIR3912, SEMA4B, DDX49, DTWD1, SRA1, EFCAB7, ZNF343, NCOA4, EIF3F, COQ4, PER1, GRPEL2, NSL1, SECISBP2L, GINS4, NDUFS3, GALM, ATP8B1, SARNP, RPL12, ARMH4, SP2, ENSG00000223473, COA6-AS1, ENSG00000266984,
AL359711.2, IFT20, SLC1A3, PXN-AS1, SLC26A2, ENSG00000224032, EPCIP-AS1, MIR3913-1, SPNS1, EME2, ENSG00000232901, NKTR, ZBED11, NUDT6, RPL29, EPS8L3, ENSG00000230021, TMA16, CFAP57, POLG-DT, DPM3, TIPIN, SPATA7, LIMA1, CTR9,
RN7SL449P, ENSG00000064489, TMEM184A, TBC1D19, H4C8, PHF12, COX8A, MRPS11, DMXL1, METTL13, C17orf75, ADAP2, WARS2-AS1, COA6, RPS7, RPS11, STMN3, SLC71A1, NUBP2, PIPOX, SCAMP5, UQCC6, ESYT1, ENPP3, BAZ1B,
FBXL5, CATSPERD, INO80B, GOLGA5, ARID4A, BMS1, LRRC49, TIMM22, HARS2, LRRC57, RNU5A-1, DMAP1, TEKT3, COPE, ASXL1, BMS1P4-AGAP5, BORCS8, SKIC2, ACHE, PRPF31, NUDCD3, ZC3HC1, AC068831.6, ARID1A, SETD9,
NUSAP1, AGBL3, RAB2B, RPL17-C18orf32, MT-TE, ZNF219, AC010976.1, DHFR2, STX18-AS1, TATDN3, TUBGCP5, DYNC2I1, FBXW11, AC133550.3, SART3, RNU7-27P, SLC35A3, RNF34, METTL15, NUTM1, NME5, CDK5RAP1, MAD1L1, KIF18A, AC114956.1,
LETMD1, SYNCRIP, DRC3, ENSG00000244573, SNORD65, GFI1B, CBR4, TOM1L2, EME1, SF3A3, RFX1, MDP1, SEC11A, KDM4C, ZDHHC6, ARPC4-TTLL3, ENSG00000274430, RPN2, WDR11, NUF2, ATP6V1D, STX18, DNAJB9, ISY1, SAR1B,
AL031665.2, ENSG00000255139, DCP1A, TTI2, ZNF384, FAM228B, ENSG00000271040, BMS1P4, RBM28, CKMT2-AS1, SPSB3, Y_RNA, SH2B1, C5orf34, HOXC-AS2, RGMB-AS1, MRPL16, RPS25P3, ANKMY2, MLH1, TARS2, FAM227B, MRPL3, LENG1, WDR11-DT,
MTF2, ISCU, INTS4, PNPLA8, RFXANK, ITGB3BP, EMSY, EPS8, TANK, GCHFR, ATF7IP, MORN2, TCERG1, NXT2, THAP5, ZNF677, ENSG00000213778, STAT6, H4C16, HEMK1, MT-TT, RNF6, TNFAIP1, MICOS10-DT, GCDH,
MCFD2, COPS5, HARS1, CD164, TEFM, NCAPD2, ZNF397, ST7-OT4, ENSG00000276302, ZNF302, INTS12, LINC01012, ZCCHC9, RPL5, PIM1, GHDC, INTS2, NDUFAF1, TUT1, ENSG00000256100, POLG, MROH8, DDX1, ENSG00000225760, PCLAF,
ENSG00000263963, RTTN, MLEC, ENSG00000255508, ENSG00000240790, SF3B6, VIPAS39, OPA1, SMG7-AS1, USP15, SBDS, ZNF692, USP30, HAUS8, KPTN, ENSG00000223864, RNU6-460P, STX16-NPEPL1, ENSG00000249494, FLAD1, FDPS, ID2-AS1, PAXBP1, NPAS3, UCHL3,
HUWE1, SPINK13, NOP2, NIPSNAP2, PHLDA1, DCAF6, SLC12A9, HAUS2, ENSG00000276784, C12orf76, NPM1, ANKFY1, PABPN1, WDR62, ENSG00000261067, ANO8, TRUB2, NDUFS7, NLK, RUVBL1, TSLIG3B, BTBD19, CCT2, CFAP298-TCP10L, AHCTF1,
RPS6, CSPP1, NOXA1, VPS33B, SMG8, DNMBP-AS1, OSCAR, LZTS2, ZNF24, EXD1, TRIP4, DIAPH1-AS1, CCHCR1, COMMD6, BRF2, STX16, ENSG00000253552, PPP1R12A, ITSN1, RPL17, ATM, ISY1-RAB43, NUP42, MFAP3, NOP10,
LMAN2, AJUBA, GATC, FAM114A2, KMT5A, VPS13B-DT, ERLIN2, PIH1D2, PSMF1, GDPGP1, ENSG00000259132, MRPS18C, ZNFX1, HELQ, BZW1, MTCO3P12, KLHL20, RTEL1-TNFRSF6B, ENSG00000257303, GOSR1, SUPT5H, ENSG00000115239, COASY, WASF2, RPS6KB1,
MPC2, COL17A1, DYNLT4, CWC27, FBXO22, AL354707.1, HMGN2, NSUN3, DLAT, TPCN1, RPLP0, IMPDH2, DNAJC11, ACADVL, RGMB, BANP, ENSG00000250080, CEP70, ZNF200, ANKHD1-EIF4EBP3, ANAPC5, TMED2, VPS13B, MGAT1, TXN2,
ENSG00000251445, LINC03011, PTENP1, ENSG00000245750, USP8, PXK, PRRG2, ENSG00000261553, ENSG00000272994, PKP2, RACK1, BUB1B, BCAS3, KHSRP, RGS5, TMCO1, EMSY-DT, VPS39, TMEM242, ANKZF1, UBE3B, RAB44, RPL27, ZC3H10, TFPT,
SERF2, RBM15, ZNF592, PPIA, UTP11, AC012313.7, ENSG00000274760, AC009097.4, DARS1-AS1, HMGA2, ENSG00000250770, SMG7, GBA1, PIH1D1, SNRNP200, MRPL44, RNU6-215P, ZFAS1, IFTAP, VTI1A, LONP1, SNORD12C, ZZZ3, ZNF561-AS1, LARS1,
IRAK1BP1, MAD2L1BP, VPS25, GTPBP3, NPAT, ZWINT, SCP2, ATAD3A, PCBP4, LRCH4, DRC4, RC3H2, FAM149B1, SUGCT, CS, FBXO24, PPP1R11, WEE2-AS1, DNMBP, ENSG00000261002, WBP1, EXD3, RPS16, FASTKD5, PISD,
IFT56, KBTBD4, SREK1IP1, ATG9A, MCCC1, MYO9B, DARS1, PSMA3-AS1, HUS1, GSTCD, ZSCAN26, MRPL46, ANKHD1-DT, VPS4B, NELFE, COX16, DOC2A, ZNF770, ZNF446, TMEM248, WDR6, TADA3, ZMAT2, ENSG00000258325, EBNA1BP2,
TOX4, JOSD2, CRYZL1, AC005280.1, NDUFA3, PIP5K1B, SIPA1L1, ENSG00000273571, VPS33B-DT, POP5, BZW2, NR5A2, MRPS31P5, RHEBL1, ITFG2, ENSG00000259943, TRAV13-2, CCT8, DIAPH1, ZBTB40, RNF145, DHX57, CA13, MRPS34, ENSG00000258457,
ENSG00000280161, MT-TF, RTEL1, PTPN11, INO80B-WBP1, ZBTB45, ENSG00000213046, ATP13A4, AC134043.2, DKC1, ENSG00000224467, MRPS31, MICOS10, KRR1, ABHD14B, ST7-AS1, TMBIM4, LSM8, ERLEC1, NKAPP1, ENSG00000264920, RPL37, EPM2AIP1, MRPL48, ENSG00000256566,
ACY1, MTND5P11, PDLIM1, ABHD14A-ACY1, MIR17HG, MT-TV, RNF139-DT, ZSCAN29, KRT18, ALDH3A2, JPX, HNRNPC, THAP10, KIFBP, TSLIG2, RAD21, ID2, AC137630.3, SNORD95, RFC5, CHP1, MIA3, ENTPD1-AS1, DENR, DHX30,
SNORD58B, KRT8, LINC01132, MPLKIP, LOC127814295, Z98884.2, ENSG00000279541, LRP6, VPS51, TMEM102, EEF1A1P23, ZNF774, RPS27, ENSG00000257839, ACTL6A, PTCH1, LRPPRC, C3orf52, FIS1, MTERF1, SNRPD1, AFG2A, PRKAR1A, NFRKB, RBIS,
ABCB8, DLG4, NKAPD1, TRIAP1, TASOR2, MICAL3, SNAPC5, PRPF18, ZNF562, PEX39, TAFA2, NOSIP, GPATCH3, GLUD1P3, BCL6, MRPL27, ENSG00000214283, ADAP1, MED23, MIR4512, MRPL51, ZNF561, ENSG00000268061, ORMDL2, MRPS17,
CCDC97, H2AZ2-DT, OSBP, LRSAM1, ENSG00000260669, COPS6, AHSA1, TTC7A, RPS2P57, H2AZ2, OIP5, SECISBP2, SINHCAF, ALG10B, ENSG00000272762, MT-ND6, WDR24, ANKHD1, TRIM41, LGALS8, NR2F1-AS1, EIF2S1, ARPC4

Factor: ZNF250 (zinc finger protein 250)
